Organism: Rattus norvegicus
Source: Rat Genome Database disease ontology annotations
Evidence codes: ISO sequence orthology

Genes annotated directly (1):
- B9d2 (B9 domain containing 2): ISO from OMIM; ISO from ClinVar PMID:21763481

Disease: Meckel syndrome 10
A Meckel syndrome that has material basis in homozygous or compound heterozygous mutation in the B9D2 gene on chromosome 19q13.
Identifier: DOID:0061295
Synonyms: Meckel syndrome, type 10; MKS10
Parent terms: is a autosomal recessive disease; is a Joubert syndrome; is a Meckel syndrome
